Pathway: schizophrenia pathway
Species: Rattus norvegicus
Database: Rat Genome Database Pathway Ontology annotations
Description: Schizophrenia is a psychiatric diagnosis denoting a persistent, often chronic, mental illness variously affecting behavior, thinking, and emotion. The term schizophrenia comes from the Greek words schizo, (split or divide) and phrenos, (mind) and is best translated as 'shattered mind'.
Identifier: PW:0000241
Parent terms: is a neuropsychiatric disease pathway
Evidence codes: ISO sequence orthology; ISS sequence or structural similarity

Genes annotated directly (4):
- Kcnn3 (potassium calcium-activated channel subfamily N member 3): ISO PMID:12007452
- Med15 (mediator complex subunit 15): ISO PMID:12497610
- Ppp3cc (protein phosphatase 3 catalytic subunit gamma): ISS PMID:12851458
- Ufd1 (ubiquitin recognition factor in ER associated degradation 1): ISS PMID:11496370
